# PMC7118826-12920 2020 680 MOESM2 ESM.xlsx-IR Intron retention-Unnamed 2 INSR

Organism: Homo sapiens
Source: Enrichr library Rummagene kinases
Set type: gene sets mined from supplementary tables of open-access papers
Resource: https://rummagene.com/

Genes (115):
ABCF3 ABCG1 ANKRD54 ARID5A ARPC3 ATF4 ATP6V0B AUP1 BCS1L C2CD2L CARMIL2 CCNDBP1 CDK5RAP3 CERS2 CIRBP DDX24 DENND1C DHRS1 DNHD1 DPAGT1 DPH7 EFTUD2 EIF3D FCHSD1 FGD3
FLII GTF2H4 GTF3C2 GTPBP4 HAUS5 HDAC10 HDAC7 HIP1R HIRIP3 IDH3A IKBKB ILF3 ING4 JMJD8 KDM2B KLHDC4 LILRA1 LILRA2 LILRA3 LILRA4 LILRA6 LILRB1 LILRB2 LILRB5 MAP4K2
MDP1 MED23 METTL17 MIB2 MLST8 MPV17 MUTYH MVD MYBBP1A MYO18A NCAPG2 NDUFS2 NDUFS3 NMRAL1 NR1H3 NT5DC2 NUP62 PCBP4 PCSK7 PDE4DIP PLCD1 PNISR PRMT2 PRRC2A RAB3IP
RABGGTA RASAL3 RGP1 RNH1 RPL7A RPS27L SFI1 SIRT7 SKIC2 SLC25A39 SLC26A6 SMYD2 SPSB3 SRSF1 STK16 SYVN1 TAF1C THOC1 TIMM21 TMED9 TMEM116 TMEM161A TMEM208 TNFRSF4 TPCN1
TRABD TRMT1 TUBGCP6 UCK1 UNC45A USP16 VARS2 VPS28 VPS51 WDR24 WDR6 WDR73 YIPF3 YJU2B ZBTB17

Study: PMC7118826
